# MRGPRX3 IDG GPCR ARCHS4 coexpression

Organism: Homo sapiens
Source: Enrichr library ARCHS4 IDG Coexp
Set type: genes whose expression correlates most with the named gene across public RNA-seq samples
Resource: http://amp.pharm.mssm.edu/archs4

Genes (299):
KRT18P41 PRMT6 AL121578.7 TBC1D3G LAMB3 LAMC2 TRIM49 U51561.1 TNS4 C3orf22 DRICH1 CH507-42P11.2 TMEM191A RP11-798K23.3 RP11-129B9.2 FDPSP8 SETP20 FMR1NB TSSK5P HPCAL1 DNAJB8 GTSF1L OR7E101P CFAP144P1 RP11-613H2.1
SFN RP11-397E7.4 RP11-368M16.6 NPM1P25 PRAMEF20 SOX30 MMP10 CLCP1 SLC1A7 ZSCAN31 LY9 XXBAC-BCX360G3.2 TP53INP1 H1-9P RP11-24M17.5 PRAMEF14 PHETA2 PGAM1P7 TBC1D3B SLC22A20P CCDC144CP HSF2BP GJB5 KRT6B ADGRF4
FAM236A BPIFA3 ABC13-47488600E17.1 AP000593.6 DUSP5P1 PRSS58 KRT18P40 GTF2IP20 AREG GJB2 CCDC63 SBK2 RNASEH1P2 CCDC188 BNC1 DXO RP11-294C11.11 RP11-1023L17.2 AC004987.9 AC079355.1 IRF6 TEX44 FERMT1 GTF2IP12 CDK2AP2P2
RP11-726G1.1 PRAMEF8 IGHV3-7 LRRC37A17P SPATA31D1 MOK FDPSP7 OR6R2P CCDC185 SSX6P GOLGA6B GOLGA6L3P JADE2 FBXO39 RNF7P1 ANXA8 KHDC1 PPP1R2C PATL2 CD74 MAP3K14 PHLDA2 CDH3 C20orf141 COL17A1
SOFU1 ZDHHC19 GJB3 SPATA12 DOHH RP11-632K20.6 TMEM109 TTLL8 TMEM160 RP11-402G3.5 CALR3 CLEC20A TBC1D28 C10orf62 TBCC SAXO1 POLR2KP1 GOLGA8O IGHV5-78 RNF17 KRTDAP IGLV4-69 C2orf78 IQCF4P SPATA31C2
SPATA31F1 NANOGNB RNF151 SLC9C2 RNASE10 CEP295NL RP11-1277A3.2 GPR87 TSSK1B SOX15 SPAM1 AC130709.1 RP11-384K6.6 UBA52P5 TSSK6 RAG2 TRAF6 UPP1 CABS1 AKAP3 H1-7 LUZP6 RP4-758J24.4 AKAP4 FGFBP1
TBC1D29P OR1F2P MTIF2 RP11-527L4.9 XXBAC-BPG541D20.6 DTX2 PRM3 SEPTIN7P1 PHF2P2 AMDHD1 RP11-848G14.5 GARIN6 RP11-91K8.4 TMCO5B SLC66A1 C12orf42 TBATA VPREB3 AC110299.5 DNM1P34 LRRFIP1 SPATA31F2P DUSP21 RP11-98J23.1 NANOGP1
SUSD3 OTOR CTB-134H23.2 SPATA31A1 FAM187B TBPL2 MRPL53P1 GJB4 CLCA2 IL36G FNDC8 RP11-1217F2.9 XXBAC-BPG554J19.2 KRT6A ELOA2 RP11-483E23.2 RP11-927P21.9 PRR30 TRAJ44 FAM153A ANKRD30BP3 FAM133DP KRT17 PNLIPRP3 RP11-402P6.13
S100A11 CIMAP1D IL20RB TRIM17 RP11-1110J8.1 SPATA3 KIF2B TBC1D3P1 RP11-457D20.2 C20orf173 GOLGA6L7 SPEM2 SPPL2C PLOD3 TACC3 RP11-1379J22.7 SPATA31C1 OR2H1 GARIN3 KLKP1 SETP21 SLC49A4 TSSK2 FAM194C GOLGA6D
RP3-468K18.7 ST6GALNAC2 RP11-265D19.6 DMRTC1 ADAM6 ACTRT2 ARRDC5 SPATC1 DACT1 SPATA31D4 SPATA31D5P RP11-823P9.3 C21orf140 AC005077.14 PGLYRP4 RAET1G MPZ TPTE KRT9 TRMT1 SUGCT ABCB9 SPATA31A5 CTA-246H3.8 GUCY2F
KHDC1L RP11-339B21.8 IL1A SEPTIN4 CLPB TRIM42 FOSL1 RMND1 RP13-254B10.1 NDUFA8P1 HEPHL1 RANBP9 GARIN5B MROH5 CCDC196 ZC3H10 IGHV3-62 ANXA8L1 RP11-321E2.2 SNX29P1 RP11-566K19.5 RP11-266L9.3 GS1-184P14.2 IGHV3-41 RP11-104H15.12
AL078584.1 TSKS RTL3 PLEK2 SPACA4 RP11-133N21.7 HOMER2P2 TMEM191C PTHLH DRD5P2 RP11-526D8.7 TTC21A RP5-860F19.8 ANO7L1 LAMA3 SERPINB5 KRT5 GSAP CBX3P5 SPATA31E1 CST13P BCKDK SDC1 JRKL
